nucleotide-activated protein kinase complex
Xenopus tropicalis, Gene Ontology annotations

A protein complex that possesses nucleotide-dependent protein kinase activity. The nucleotide can be AMP (in S. pombe and human) or ADP (in S. cerevisiae).

Identifier: GO:0031588
Parent terms: is a intracellular protein-containing complex; is a protein kinase complex
Aspect: cellular component
Evidence codes: IBA biological aspect of ancestor

Genes annotated directly: part of, IBA (5):
prkab1, prkag2, prkag3, prkab2, prkag1
